Positive Regulation of Protein Exit From Endoplasmic Reticulum (GO:0070863)
Homo sapiens, Enrichr library GO Biological Process 2026

Set type: genes annotated to a Gene Ontology biological process
Resource: http://www.geneontology.org/

Genes (12):
BCAP31, EDEM1, EDEM2, SAR1A, SAR1B, SEC13, SEC24A, SEC24B, SEC24C, SEC24D, SEC31A, SEC31B
